Organism: Homo sapiens
Source: Harmonizome
Chemical ligand-receptor interactions curated by experts

cyclo apelin-12 (7-12): APLNR
L-365 209: OXTR
SSR-103800: SLC6A9
compound 19 [PMID:18812259]: GRM2
lapatinib: EGFR, ERBB2
metoprolol: ADRB1, ADRB2
  A propanolamine that is 1-(propan-2-ylamino)propan-2-ol substituted by a 4-(2-methoxyethyl)phenoxy group at position 1. (Chemical Entities of Biological Interest Ontology, CHEBI_6904)
frovatriptan: HTR1A, HTR1B, HTR1D
T-0632: CCKAR, GLP1R
lasmiditan: HTR1F
MSX-2: ADORA1, ADORA2A, ADORA2B, ADORA3
ibritumomab tiuxetan: MS4A1
3-iodothyronamine: TAAR1
MZ-4-243: GHRHR
CP-775146: PPARA
ABT-384: HSD11B1
PP-(20-36) (human): NPY4R
mesalazine: PPARG
hydromorphone: OPRD1, OPRK1, OPRM1
  A morphinane alkaloid that has formula C17H19NO3. (Chemical Entities of Biological Interest Ontology, CHEBI_5790)
flunisolide: NR3C1
  A cyclic ketal that has formula C24H31FO6. (Chemical Entities of Biological Interest Ontology, CHEBI_5106)
clotrimazole: KCNN4, NR1I2, NR1I3, TRPM2, TRPM4, TRPM8
  A member of the class of imidazoles that is 1H-imidazole in which the hydrogen attached to a nitrogen is replaced by a monochlorotrityl group. (Chemical Entities of Biological Interest Ontology, CHEBI_3764)
piroxicam: PTGS1, PTGS2
  A monocarboxylic acid amide resulting from the formal condensation of the carboxy group of 4-hydroxy-2-methyl-2H-1,2-benzothiazine-3-carboxylic acid 1,1-dioxide with the exocyclic nitrogen of 2-aminopyridine. (Chemical Entities of Biological Interest Ontology, CHEBI_8249)
Gal-B5: GALR1, GALR2
domperidone: DRD2, DRD3
O-arachidonoyl ethanolamine: GPR55
regorafenib: BRAF, KDR
vandetanib: KDR
  A quinazoline that is 7-[(1-methylpiperidin-4-yl)methoxy]quinazoline bearing additional methoxy and 4-bromo-2-fluorophenylamino substituents at positions 6 and 4 respectively. Used for the treatment of symptomatic or progressive medullary thyroid cancer in patients with unresectable locally advanced or metastatic disease. (Chemical Entities of Biological Interest Ontology, CHEBI_49960)
fulvestrant: ESR1, ESR2, GPER1
ED-71: VDR
6-aminocaproic acid: PLAT, PLG
hydrochlorothiazide: SLC12A3

Collection: Guide to Pharmacology Chemical Ligands of Receptors
